Relations of Homo sapiens TWIST2 in MSigDB transcription factor motif sets, through Pathway Commons

TWIST2 has its expression controlled by FOXA1; FOXA2; FOXF2; FOXI1; FOXJ2; FOXO4.